Organism: Homo sapiens
Source: Harmonizome

## PMC128926__F2
Activation of the NFKB pathway by IL-1 (Pathway Figure Optical Character Recognition, )
Genes: BCL3, IL1R1, IRAK2, MYD88, TRAF6

## PMC2171390__F7
Calcium-independent microtubule-dependent pathway is required for FcɛRI-mediated degranulation in mast cells (Pathway Figure Optical Character Recognition, )
Genes: FYN, GAB2, LYN

## PMC3133219__F1
Metabolic pathway for purine nucleotide synthesis (Pathway Figure Optical Character Recognition, )
Genes: ADK, PURA, PURB

## PMC2278039__F2
FIP200, a key signaling node to coordinately regulate various cellular processes (Pathway Figure Optical Character Recognition, )
Genes: MTOR, RB1, TRAF2, TSC1, TSC2

## PMC1525002__F4
Sequence logo [41] of putative regulatory motif (Pathway Figure Optical Character Recognition, )
Genes: ADH4, ADH5, ENO1, ENO2, PGK1

## PMC138693__F2
Phosphoinositide 3-kinase (PI3K) signalling and cancer (Pathway Figure Optical Character Recognition, )
Genes: ATM, BRCA1, PDK1, PIK3CA, PTEN

## PMC2330230__F9
Candidate interactors and their putative postion in the Frizzled signaling pathway (Pathway Figure Optical Character Recognition, )
Genes: APC, CREB1, EGFR, HDAC1, NOTO

## PMC2775119__F3
Ciliary functions of cystoproteins: mechanosensation and cell cycle control (Pathway Figure Optical Character Recognition, )
Genes: CDK1, CDK2, ID2, IFT88, PC

## PMC3173728__F1
In this figure we show the two main pathways to apoptosis, and their interaction through the molecule BID, since death receptors activate the intrinsic pathway by activating BID (Pathway Figure Optical Character Recognition, )
Genes: APAF1, BAX, BCL2, BID, FADD, FAS

## PMC2777484__F1
Folate-mediated 1-carbon metabolism (Pathway Figure Optical Character Recognition, )
Genes: DHFR, SHMT1, TYMS

## PMC2639789__F9
Summary diagram of E2 regulation of Wnt/Beta-catenin signaling pathway after cerebral ischemia and proposed role in E2 ischemic neuroprotection (Pathway Figure Optical Character Recognition, )
Genes: DKK1, GSK3B, JUN, WNT3

## PMC1884140__F11
Schematic representation of the differentially expressed genes and how they are induced upon injection by (A) pristane or (B) phytol (Pathway Figure Optical Character Recognition, )
Genes: IFIT3, IFNG, IRF7, MMP12, MX2, OASL

## PMC3246369__F2
Small RNAs in transcriptional gene silencing and genome defence (Pathway Figure Optical Character Recognition, )
Genes: AGO1, ARC, CHP1, CHP2

## PMC2896964__F1
Schematic representation of the possible interactions between HIV-1 and the host miRNA-guided RNA silencing pathway (Pathway Figure Optical Character Recognition, )
Genes: AGO2, CD4, DGCR8, DROSHA

## PMC2663399__F2
DNA Damage Tolerance: When It's OK to Make Mistakes (Pathway Figure Optical Character Recognition, )
Genes: PALM, PCNA, RAD18

## PMC3185594__F8
Signaling pathways involved in JSRV Env-induced cell transformation (Pathway Figure Optical Character Recognition, )
Genes: HYAL2, MTOR, RAC1, RHEB, SRC, TLR4

## PMC2733795__F4
Regulation of STAT3 signal transduction pathway (Pathway Figure Optical Character Recognition, )
Genes: IL6R, PIAS3, SOCS1, SOCS3, STAT3, TYK2

## PMC3178285__F5
Proposed signaling of TNFA- and leptin-induced EL upregulation in primary placental ECs (Pathway Figure Optical Character Recognition, )
Genes: LEPR, LIPG, MADD, TRADD, TRAF2

## PMC2929310__F6
Transcript abundance patterns in Kawasaki disease patients with IVIG resistance (Pathway Figure Optical Character Recognition, )
Genes: ADO, ATF2, MAX, TNF

## PMC2658089__F1
The de novo and salvage pathways for purine nucleotide biosynthesis (Pathway Figure Optical Character Recognition, )
Genes: GPT, PURA, PURB

## PMC1352320__F1
Genome Wide Analysis Reveals Inositol, not Choline, as the Major Effector of Ino2p-Ino4p and Unfolded Protein Response Target Gene Expression in Yeast (Pathway Figure Optical Character Recognition, )
Genes: CP, PC, PLD1

## PMC3164695__F7
The Evolutionarily Conserved Longevity Determinants HCF-1 and SIR-2.1/SIRT1 Collaborate to Regulate DAF-16/FOXO (Pathway Figure Optical Character Recognition, )
Genes: GADD45A, IGFBP1, SIRT1

## PMC2754694__F1
Transcriptional regulation of human CYP17 (Pathway Figure Optical Character Recognition, )
Genes: SIN3A, SP3, SRC

## PMC1176468__F9
Crosstalk model of ATF3 and c-myc in serum induction (Pathway Figure Optical Character Recognition, )
Genes: ATF2, ATF3, RALGDS, SRC

## PMC3064322__F5
Model showing the regulation of PPARA by metabolism and PAR bZip transcription factors (Pathway Figure Optical Character Recognition, )
Genes: FASN, LPL, PPARA

## PMC2712666__F3
TNF superfamily: costimulation and clinical applications (Pathway Figure Optical Character Recognition, )
Genes: CD27, CD70, PI3, TRAF2

## PMC2883511__F1
Signaling pathways and targets for LAM (Pathway Figure Optical Character Recognition, )
Genes: EIF4E, MTOR, PDK1, RHEB, RICTOR

## PMC2587085__F1
Targeting EGFR and Src Pathways in Head and Neck Cancer (Pathway Figure Optical Character Recognition, )
Genes: EGFR, ERBB2, ERBB3, ERBB4, SRC

## PMC2383880__F1
Manual layout of Type II interferon signalling (IFNG) taken from the integrated pathway diagram (Figure 2) (Pathway Figure Optical Character Recognition, )
Genes: GAS1, IFNG, IL18, PRKCD

## PMC2818238__F1
Heteromerization of dopamine D2 receptors with dopamine D1 or D5 receptors generates intracellular calcium signaling by different mechanisms (Pathway Figure Optical Character Recognition, )
Genes: CA4, CAT, PC


Collection: PFOCR Pathway Figure Associations 2023
